ABAT (Homo sapiens): relations recorded in MSigDB transcription factor motif sets

ABAT has its expression controlled by ESRRA; PCBP1; RORA; SF1; SP1.